IL15R -> NF-kB/NFATC Signaling
Homo sapiens, Enrichr library Elsevier Pathway Collection

Set type: genes taking part in a curated pathway
Resource: http://www.transgene.ru/disease-pathways/

Genes (11):
- AKT1 (AKT serine/threonine kinase 1)
- GSK3B (glycogen synthase kinase 3 beta)
- IL15 (interleukin 15)
- IL15RA (interleukin 15 receptor subunit alpha)
- IL2RB (interleukin 2 receptor subunit beta)
- IL2RG (interleukin 2 receptor subunit gamma)
- JAK1 (Janus kinase 1)
- JAK3 (Janus kinase 3)
- NFATC2 (nuclear factor of activated T cells 2)
- NFKBIA (NFKB inhibitor alpha)
- PDPK1 (3-phosphoinositide dependent protein kinase 1)
